Disease: pontocerebellar hypoplasia, type 1E
Species: Homo sapiens
Database: GenCC gene-disease validity submissions
Identifier: MONDO:0030260

Genes (1):
- SLC25A46 (solute carrier family 25 member 46): strong (autosomal recessive, Labcorp Genetics (formerly Invitae)) PMID:27543974 PMID:28653766; strong (autosomal recessive, PanelApp Australia) PMID:26168012 PMID:27390132
